Relations of Homo sapiens HERC2P2 in curated interaction databases, through Pathway Commons

HERC2P2 interacts with DISC1 (BioGRID) [PMID 17043677]; USP20 (BioGRID) [PMID 19615732].